Organism: Homo sapiens
Source: miEAA, miRBase Seed family mature

microRNAs (1):
hsa-miR-5695

microRNA set: CUCCAAG
